Organism: Xenopus tropicalis
Source: Gene Ontology annotations
Aspect: biological process
Evidence codes: IBA biological aspect of ancestor

Genes annotated directly (1):
- slc13a2 (solute carrier family 13 member 2): involved in, IBA

GO term: alpha-ketoglutarate transport
The directed movement of alpha-ketoglutarate into, out of or within a cell, or between cells, by means of some agent such as a transporter or pore.
Identifier: GO:0015742
Synonyms: 2-oxoglutarate transport
Parent terms: is a dicarboxylic acid transport
